Organism: Homo sapiens
Source: ChEA3 tissue library, colon
Content: genes co-expressed with the factor in samples of this tissue

Co-expressed genes (300):
TCF4, FLI1, SNRK, GBGT1, IL6ST, LDB2, FGD5, PECAM1, CALCRL, FMNL3, PCDH12, LRRC8C, TGFBR2, PPP1R16B, LRRC32, MRC1, SH3BP5, ARHGAP31, NID1, CAVIN2, GIMAP8, ERG, PAPLN, S1PR1, CCM2L,
ITGB3, GASK1B, HMGN2P15, TM4SF18, ADGRF5, FLT4, GIPC3, ANGPT2, QKI, GNB4, PDE2A, TBC1D9, PLXND1, CDYL2, CSGALNACT1, MYCT1, SEC14L1, TIE1, LAMP3, CDH5, SHE, RASGRF2, CASP12, KDR, PREX2,
DIPK2B, SIRPA, ARHGEF15, LAMA4, RAI2, PIEZO2, RIPOR1, LRRC70, UVRAG, THSD1, ECSCR, GIMAP5, TAL1, NRP2, GNG11, SWAP70, LEPR, COL4A2, RHOJ, GRAP, TEK, TBX1, CETP, KCTD12, ZNF521,
RIMKLB, RPS6KA2, EPAS1, PODXL, ROBO4, SMAD1, RP11-693N9.2, TMEM235, EFEMP1, RPL13AP5, PRKCH, BEND3P2, GJA1, COL4A1, FNBP1, ART4, FBXL7, NHSL2, GIMAP6, GPRC5B, ATP10D, KLHL4, ELMO1, TSPAN18, PTPRE,
FCHSD2, NFATC1, AFAP1L1, DCHS1, TDRD10, ESM1, TRIL, APOL3, RNF38, SELENON, CD34, PPM1F, ADCY4, SH3TC1, L3MBTL3, SNCA, AKR1C7P, GRAPL, ATF7, BCL6B, TXLNB, VIM, ELK3, MPDZ, TMOD2,
EDNRB, PALM2AKAP2, CD38, ITGA9, RCSD1, PDPN, HECW2, SLFN11, EXOC3L1, FOXO1, AC027682.1, DYSF, SH2B3, MDFIC, ADGRL4, GFOD3P, ELAPOR2, PRCP, FRMD4A, RASIP1, PTPRB, ARHGEF6, PCDHGB7, WWTR1, AC112198.1,
CDK17, FZD4, ATOSA, DOCK4, GIT2, CARD6, TLR4, DPYD, CYRIA, RP11-322E11.6, PLSCR4, FAM228A, ALDH1A1, HEY1, VWFP1, ABCA4, QRFPR, PEAR1, CNN3, SASH1, BMP6, AC073621.2, NRN1, RASGRP3, TM6SF1,
ARMCX2, LIX1L, ENG, RAB8B, DIPK1B, FAR2P2, HCRTR1, WWC3, EXOC6, HOXD9, GNAI2, RAMP3, ETS1, CYP2AC1P, PPP3CC, HLX, BMX, PRDM2, IRAK3, ABCB10P4, TIPE3, SHROOM4, P4HA3, MFNG, RAPGEF1,
SNED1, HMBOX1, CDH13, LAMB2, ZDHHC14, FOXN3, IQSEC1, SOX18, ITPRIP, RELN, UTRN, MAP3K3, ANKRD55, SEMA3G, GRB10, MRPL50P2, RBMS1, CD93, PDGFB, SORBS2, SMCO3, FTH1P15, RFTN1, CCPG1, PKHD1L1,
LMO2, SOX17, CARD8, IFI16, CREB1, MRGPRX4, MEF2A, MSN, SP140, BMS1P12, AKT3, ZSWIM8, PLEKHO1, FOXC2, GPIHBP1, KIF17, HNRNPUP1, SH2D3C, SPHK1, ITSN2, EPS15, TXNDC5, HSPG2, TCF7L1, TIMP3,
HHIP, ARAP3, SRGAP2, RCBTB2, HHEX, SOX7, SNCAIP, KLF7, NTN4, ARHGEF7, DUSP22, JAK1, RP11-748H22.1, SCARF1, TGFB1, RAPGEF4, MMRN1, LAYN, NRG3, CRTC3, AC108938.5, A4GALT, OTOF, PTPRM, MERTK,
VWF, NBPF8, CLEC2B, GIMAP4, RP11-1012A1.7, CRIM1, SLC12A6, SLC30A3, FABP4, ZNF362, GLRB, AC093724.2, WSB1, KCNIP1, GAB2, CYB5R3, ACKR5, AC023908.1, ITGA4, SYNPO, HDAC9, AC255361.1, ICAM2, NBPF15, OR1L8

Transcription factor: MEF2C (myocyte enhancer factor 2C)
